# Alcohol consumption

Organism: Homo sapiens
Source: DisGeNET, all sources
Class: Individual Behavior

Score 0.1 to 0.3 (210):
ABCA1 ADH1B AGT ALDH2 APOH BMAL1 ATP2B1 PTTG1IP CACNB2 CAPN3 CCND3 SCARB1 CDH16 CLCN6 COMT CPS1 CYP21A2 DR1 CELSR2 ERCC6 ESRRG ETV5 MECOM EVX1 EYA2
FBN1 FES FPR3 GALNT2 GAS6 GATA4 GCKR GSTA2 GSTM5 GUCY1A1 HFE HGFAC HNF4A HOXC4 HOXC5 HOXC6 HPR INSR ITIH3 KCNK3 KPNB1 FADS1 LMO1 LPL LSP1
AFF1 MOV10 MSRA MTHFR MYBPC3 NOS3 NPR3 OAS3 FURIN PCSK5 PDE3A PEPD PGM1 PIK3C2A PLOD1 PTGFR MRPL23 ATXN2 ST3GAL4 SIPA1 SLIT1 SMARCA4 HNF1A TF TNNT3
TP53BP1 TRPS1 UBE2L3 CORO2A ARID1A BRAP H2AC6 PLA2G6 ABCB11 TNKS DNAH11 KAT2B ALDH1A2 KCNB2 COX5A NRXN1 FADS2 PGS1 SLC4A7 SNX17 CEP170 SH2B3 SCAMP2 CERT1 RBM6
RBM5 ZER1 PROCR SDCCAG8 PDE10A TOPBP1 ADAMTS8 COBLL1 R3HDM2 RAB3GAP1 ZHX3 SNX13 EHBP1 CUX2 TRIM2 ABCA6 MAFF AUTS2 HAVCR1 MACROD1 HAPSTR1 MYLIP A1CF MLXIPL ANGPTL4
ASB3 GMIP CTDSPL2 RAB6B DDX56 ST7L CASZ1 RPP25 TXNL4B PINX1 ULK4 SBNO1 MACO1 AGPAT5 SOX6 AS3MT PLEKHG1 NYNRIN JCAD GPAM WFDC1 SRPRB SLC39A8 ABCG8 MTARC1
CREB3L2 ILRUN FTO OR4P1P EPS8L3 SMC6 LMAN1L C10orf88 NAA25 ACAD10 SLC44A4 CMIP FAM167A-AS1 TMEM175 DGAT2 ZNF577 DOCK7 UBE3B FER1L5 N4BP2L1 RP1L1 ZNF831 UBXN2B ARHGAP42 PLEKHA7
SPTY2D1 NEK10 KLB TTC39B CCDC63 TOGARAM2 SCAMP5 CABCOCO1 MARCHF8 DAGLB NEIL2 PCSK9 POC1B HECTD4 HNF1A-AS1 MAMSTR C1orf167 LINC01091 XKR6 EYS LRRC10B LINC01344 GAS6-AS1 ASAH2B INHCAP
MRPL23-AS1 LINC02398 TARID BORCS7-ASMT OBI1-AS1 LINC01150 LINC02227 C5orf67 C1orf167-AS1 LINC02814

UMLS: C0001948
